# Ptf1a (pancreas specific transcription factor, 1a)

Organism: Mus musculus
Source: RegNetwork

Targets (3):
Fgf10, Hnf1b, Rbpj
